developmental and epileptic encephalopathy, 67
Homo sapiens, GenCC gene-disease validity submissions

Identifier: MONDO:0029138

Genes (1):
- CUX2 (cut like homeobox 2): strong (autosomal dominant, Ambry Genetics); strong (autosomal dominant, Labcorp Genetics (formerly Invitae)) PMID:23020937 PMID:28628100; strong (autosomal dominant, G2P) PMID:29630738
